Transcription factor: ZNF300 (zinc finger protein 300)
Species: Homo sapiens
Database: ChEA3, ARCHS4 co-expression library
Content: the 300 genes whose expression follows the factor's most closely across public RNA-seq samples

Co-expressed genes (300):
TUBA1A, MLLT11, NREP, FNBP1L, SOX11, STMN1, GSTA4, CRMP1, TUBB2B, ATAT1, ST8SIA2, DPYSL5, JPT1, HDAC2, TUBB3, CXADR, MAGED4B, MARCHF6, TMSB15A, SOX4, CEP170, GNG2, YWHAQ, CBX5, KIDINS220,
TUBB, ZC2HC1A, WSB1, MAP2, FOXG1, PFN2, TIA1, TMEM35A, FZD3, FXYD6, NOVA1, HSDL1, KLHL7, ROBO1, RUFY3, RBFOX2, DPYSL2, RTN1, PGAP1, SRP9, MAP1B, REEP1, ADD2, NFIB, ACTL6B,
PCDHB2, HMGCR, MACROH2A2, MSANTD3-TMEFF1, INA, TTC3, ZNF532, MAGED4, TAGLN3, PKIA, TCF4, PAK5, CDH2, MAGED1, PAFAH1B3, TRIM36, BRD3, RCN2, BLCAP, RUNX1T1, ENAH, WNK3, KLHL23, STMN2, PTBP2,
KDM5B, SSBP2, TUBB2A, ELAVL4, MAPK8, ABI2, BCL11A, PHF6, NUDT3, GDAP1, PJA1, NUDT11, CLASP2, ELAVL2, NKAIN1, FEZ1, KIF21A, TP53BP1, XPR1, MORN4, KIAA0408, NCAM1, NFIA, TCEAL7, CD24,
POU3F3, TRIM2, BTF3L4, RO60, AUTS2, LRRC49, LCORL, DCC, SMARCAD1, LRRC40, ROBO2, NUDT10, KLHL9, SLC16A14, KBTBD6, USP11, POU3F2, ZNF286A, EPHA3, MAPK10, SCN3A, UBE2E3, CNTNAP2, MYEF2, SEMA6D,
CDK5R1, PTPRD, HNRNPA1, TRO, UCHL1, ANXA11, DLX1, GNG3, CD200, DYNC1I2, ZNF286B, VBP1, RNF182, ZNF138, POU3F4, CSRNP3, CTNNA2, ZNF254, MORF4L1, NOL4L, DLX5, ZNF738, STOX2, JAKMIP2, DISP3,
SUMO2, HMGN1, MSMO1, TPGS2, DLX6, PIK3R3, UBE2V2, IP6K2, EPHA5, MATCAP1, AASDHPPT, PHF21B, PGM2L1, ACVR2A, DCX, ASXL3, TMSB15B, HSBP1, ELOVL6, PCDHA6, ZNF197, FAM117B, SMARCE1, H3-3A, GRIA1,
ST6GAL2, NXPH1, PTPRO, CCNJ, FSD1L, NAP1L3, ZFHX4, HMGCS1, PPP2R2B, SLC17A6, ZNF708, WDR47, ZFP90, DTD1, EXOC5, ZNF253, FAM110B, STMN4, NIPSNAP1, GAP43, CSRP2, TMTC4, SLC32A1, NUDT21, SPIN1,
BEX4, SMIM18, ZNF260, ZC4H2, ZNF608, TAS2R8, CADM1, CCDC14, HNRNPDL, EPM2AIP1, SKA2, TBC1D32, MRFAP1L1, VEZT, ATXN7L3B, TMEM169, DPYSL4, OAZ1, MARCKS, PBX3, GDAP1L1, SLC44A5, LRCH2, ANKRD46, TULP4,
ATCAY, DCLK2, ADGRL3, ZNF536, KLF7, CHD7, MARCKSL1, GPRASP3, RND3, DRAXIN, TCF12, TCAF1, GAD1, TMEM237, CCDC88A, ZNF512, NLGN4X, APC, NOVA2, NCBP2, ZNF248, SRGAP1, ZNF195, PPP6R1, EIF4G2,
ARPC1B, UNC5D, ZNF737, TRIB2, ZNF292, ZNF91, SLC6A15, RBM4B, KIAA1549, CCDC184, MYT1L, RTN3, NHSL1, BEX1, ACVR2B, CXXC4, CCDC112, DNM2, GET1, PBX1, ZNF677, PNMA1, PDE1A, PNMA8A, NASP,
FDFT1, TLN1, SIAH3, MPPED2, ZNF84, DBN1, CAPZB, FBN3, ENO2, WASF1, IFT81, RAB1B, EPHB1, LRP10, RGS17, FUBP1, RALYL, EXTL2, MVP, HLTF, DLX2, MN1, DPYSL3, RIMKLB, ZNF322
